Organism: Homo sapiens
Source: Harmonizome dataset Reactome Pathways 2024
Set type: pathway
Association: protein-pathway associations from curated pathways
Measurement: association by literature curation

Genes (61):
AGO1, AGO2, AGO3, AGO4, CCND1, CREBBP, E2F1, E2F3, ELF3, EP300, H2AB1, H2AC14, H2AC18, H2AC20, H2AC4, H2AC6, H2AC7, H2AJ, H2AX, H2AZ2, H2BC1, H2BC11, H2BC12, H2BC12L, H2BC13,
H2BC14, H2BC15, H2BC17, H2BC21, H2BC26, H2BC3, H2BC4, H2BC5, H2BC9, H3-3A, H3C15, H3C8, H4C1, JUN, KAT2A, KAT2B, MAML1, MAML2, MAML3, MAMLD1, MOV10, NOTCH1, NOTCH2, NOTCH3, NOTCH4,
PRKCI, RBPJ, RUNX1, SIRT6, SNW1, TFDP1, TFDP2, TNRC6A, TNRC6B, TNRC6C, TP53

Set: Pre-NOTCH Transcription and Translation
Link: https://reactome.org/PathwayBrowser/#/R-HSA-1912408
